negative regulation of smooth muscle cell migration (GO:0014912)
Mus musculus, miEAA, GO Annotations indirect mature

microRNAs (57):
mmu-miR-320-3p mmu-miR-224-5p mmu-miR-150-5p mmu-miR-149-5p mmu-miR-15a-5p mmu-miR-503-5p mmu-miR-3473a mmu-miR-34b-5p mmu-miR-875-3p mmu-miR-466f-3p mmu-miR-410-3p mmu-miR-9-5p mmu-miR-1199-5p mmu-miR-340-5p mmu-miR-3092-3p mmu-miR-19b-3p mmu-miR-30b-5p mmu-miR-377-3p mmu-miR-363-5p mmu-miR-297a-5p mmu-miR-384-5p mmu-miR-541-5p mmu-miR-696 mmu-miR-30a-5p mmu-miR-185-5p
mmu-miR-143-3p mmu-miR-1894-3p mmu-miR-17-5p mmu-miR-344d-3p mmu-miR-342-3p mmu-miR-27b-3p mmu-miR-324-3p mmu-miR-466l-3p mmu-miR-882 mmu-let-7b-5p mmu-miR-125b-2-3p mmu-miR-5123 mmu-miR-3470b mmu-miR-24-3p mmu-miR-146a-5p mmu-miR-203-3p mmu-miR-452-3p mmu-miR-1970 mmu-miR-30c-5p mmu-miR-1943-5p mmu-miR-136-5p mmu-miR-344e-3p mmu-miR-26a-5p mmu-miR-599 mmu-miR-27a-3p
mmu-miR-30e-5p mmu-miR-30d-5p mmu-miR-466m-3p mmu-miR-122-5p mmu-miR-425-5p mmu-miR-301b-3p mmu-miR-466o-3p
